Organism: Homo sapiens
Source: ChEA3 tissue library, osteoblast
Content: genes co-expressed with the factor in samples of this tissue

Co-expressed genes (300):
BLTP3B ABL2 MALT1 ZCCHC14 KDM4C SBNO1 FRYL PAFAH1B2 NRXN2 VCPIP1 CHMP1B2P RNMT CBLB REST RLF HAPSTR1 SMAD7 SATB2 LNPK HPS3 INSR ANKRD12 PPP2R3A TMED8 TAS2R20
RLIM ARRDC3 MYO9A ALMS1 SNX9 ZBTB43 BMP2K ZNF148 ASH1L TENT2 MFHAS1 ZNF407 SOCS6 PANX1 RC3H1 NOTCH2 ZNF845 CRYBG3 TRIO ZNF292 MSL2 DMXL2 PSD3 CHST11 IPMK
DENND4C SLC2A3 ATP7A CEP350 CEP85L INSYN2A TNKS ARID2 SH3BP4 PRDM10 ZBTB41 DDHD1 SLC41A2 HERC4 PPP3CA USF3 GALC TAF4B BTBD9 ZNF236 SCAMP1 LIN7C IFT70A LMTK2 TDRD3
UBR5 RAP2A RAPGEF2 PIAS2 RORA INSIG1 SYNE1 KMT2C RNF169 ADAM20 INO80D MGA NR3C1 ZNF264 ASPH SATB1 MAP3K4 ZNF813 ZSCAN20 GPAM MAP3K2 TCF20 FOXP1 ZNF587B ERCC6L2
KDM7A TENT5A RP11-274J7.3 RASAL2 HUWE1 KDM5A RP11-115C21.4 JAK1 JARID2 AK3P5 USP9X MKLN1 ATG2B PSMD10P1 KIF13A SLC19A2 MLH3 PTPN14 RREB1 RP11-792A8.3 TNRC6B BPNT2 UBE3A ADAMTS6 VMA21
AVL9 TMEM33 ABCA13 HMOX1 GALNT4 TULP4 FBXO21 CD109 RALGAPA2 ATL3 POFUT4 ZFX PRDM4 UGGT1 TRPS1 AC012066.1 FEM1C RPL35P6 CTD-2375G15.1 ARHGAP32 RP11-293K19.1 IL21R DDX6 RPL23AP32 VPS4B
KPNA6 ARFGEF1 ASAH2B ESR1 RPEP1 SLC5A3 HNRNPRP1 TPST1 ERCC5 TMX2P1 AC005189.6 RP11-797J4.1 RIMKLBP2 PIK3R4 MTND2P2 RP5-827A12.2 RP11-142L1.3 RP11-420A21.1 RPL6P12 ZNF644 ZXDA DSEL BIRC6 CASK MTND5P26
RP11-296O14.2 SLC39A9 RP11-443F16.1 CLMP ADNP2 CPEB1 SLC6A6 IQGAP1 LRRC58 ZFYVE9 DNAJC16 UTP25 RP11-697H9.5 TAOK1 LEMD3 CSNK1A1 RP11-474L11.5 DSTYK SLC4A7 CHIC1 GLIPR1L1 DPYSL2 LNPEP RPS6KA3 GDAP2
RP11-157K17.5 PDP1 KLF12 RP11-380G5.3 RP3-509L4.3 YBX1P3 ZNF654 TUT7 PDE7A CACUL1 POLR3DP1 PAN3 NRIP1 AADACL3 MBD5 RP11-301G23.1 LCOR BLID HTR7P1 XYLT2 AC006461.2 GPATCH2 RP11-1G11.2 ABHD2 RP11-1264N5.1
GAPVD1 CHD1 TSEN15P2 VPS13D BROX AC090094.1 HK2 RUFY2 RAPGEF6 KALRN KCNIP4 WDFY3 TCTN2 NTNG2 NR1D2 ATP5PBP1 TOR1AIP2 SHLD2P2 RP11-311B14.1 PHC3 RICTOR AC003080.4 HECTD1 BNIP3P42 NRP1
FBXL4 DUSP10 THUMPD1 OSMR KMT2E RO60 NIN AGFG1 BICC1 THRAP3 ADGRL2 PPARA CLDN20 GUSBP9 RASA2 SLC30A7 RANBP2 RP11-295B17.6 STT3B ZXDB SEBOX SECISBP2 VNN3P LRRC37A15P ZZEF1
SLC15A4 HSD3B7 RP1-168P16.3 UBA6 ZBTB20 CCDC171 CCN5 RP11-762B21.5 PYGO1 AKAP9 RP1-261D10.1 BNIP3L AC121251.1 GNE CARNMT1 F8 OTUD7B BRD10 ALKBH5 SRMP2 RP11-14I17.1 PELI2 NBAS BRWD1 GPATCH2L

Transcription factor: HIVEP2 (HIVEP zinc finger 2)
